# muscular dystrophy-dystroglycanopathy (congenital with brain and eye anomalies), type A5

Organism: Homo sapiens
Source: GenCC gene-disease validity submissions

Genes (1):
- FKRP (fukutin related protein): moderate (autosomal recessive, Ambry Genetics); strong (autosomal recessive, Genomics England PanelApp); definitive (autosomal recessive, G2P) PMID:11053680 PMID:11071142

Identifier: MONDO:0013157
